POLL
Homo sapiens, Enrichr library BioPlex 2017

Set type: proteins that physically interact with the named protein or belong to its complex
Resource: http://bioplex.hms.harvard.edu/

Genes (14):
CST4, IGHA1, LACRT, LTF, MED1, NOSIP, QNG1, RIOX2, SCGB1D1, SEMG1, SEMG2, SERPINB4, SULT1C2, SYN2
